Set: PMC3097097__F2
Species: Homo sapiens
Database: Harmonizome dataset PFOCR Pathway Figure Associations 2024
Description: Characterization of the myometrial transcriptome and biological pathways of spontaneous human labor at term (Pathway Figure Optical Character Recognition, )
Study: PMC3097097
Link: https://pfocr.wikipathways.org/figures/PMC3097097__F2.html
Set type: pathway
Association: protein-pathway associations extracted from figures in published literature
Measurement: association by literature curation

Genes (11):
- CAT (catalase)
- CCL7 (C-C motif chemokine ligand 7)
- CS (citrate synthase)
- ICAM1 (intercellular adhesion molecule 1)
- IL17F (interleukin 17F)
- IL17RC (interleukin 17 receptor C)
- JAK1 (Janus kinase 1)
- JAK2 (Janus kinase 2)
- MMP1 (matrix metallopeptidase 1)
- SP1 (Sp1 transcription factor)
- TRAF6 (TNF receptor associated factor 6)
